Organism: Homo sapiens
Source: CellMarker 2.0
Tissue: Pancreas
Condition: normal

Marker genes (2):
- DDR1 (discoidin domain receptor tyrosine kinase 1): experiment (PMID 21947380)
- DNER (delta/notch like EGF repeat containing): experiment (PMID 21947380)

Cell type: Endocrine progenitor cell, Pancreas
Papers: Pancreatic islet and progenitor cell surface markers with cell sorting potential. Diabetologia 2011 (PMID 21947380)
